Gene set: UTERINE CORPUS CANCER
Species: Homo sapiens
Database: Enrichr library ClinVar 2025
Set type: genes associated with a disease
Resource: https://www.ncbi.nlm.nih.gov/clinvar/

Genes (10):
ATM, BRCA1, BRCA2, BRIP1, CHEK2, MSH2, MSH6, PALB2, PTEN, RAD51C
